Organism: Homo sapiens
Source: Enrichr library lncHUB lncRNA Co-Expression
Set type: genes whose expression correlates most with the named gene across public RNA-seq samples
Resource: https://amp.pharm.mssm.edu/lnchub/

Genes (100):
ACYP2, APBB3, APC2, ATAT1, ATP6V0E2, BAALC, BBS2, C12orf76, CACNG7, CASTOR3P, CDKL3, CERS1, CLASP2, COA5, CTNND2, DCLK2, DNAJC18, FAM181B, FAM228B, FAM229B, FBXO44, FEZ1, GABARAPL2, GET1, GFAP,
GPM6A, GPM6B, GTF2IRD2, HEPACAM, HEPN1, HSD11B1L, ICA1L, IGIP, KYAT1, LRP2BP, LRRTM2, LUC7L, LYRM7, MATCAP1, METRN, MFF, MIR9-1HG, MOCS2, MORN4, MTFR1L, NICN1, NIM1K, NOVA1, PCDHGA1, PCDHGA10,
PCDHGA11, PCDHGA12, PCDHGA2, PCDHGA3, PCDHGA4, PCDHGA5, PCDHGA6, PCDHGA7, PCDHGA8, PCDHGA9, PCDHGB1, PCDHGB2, PCDHGB3, PCDHGB4, PCDHGB5, PCDHGB6, PCDHGB7, PCDHGC4, PCDHGC5, PDZD9, PHYHIPL, POMT1, POU3F3, POU6F1, PPP2R2B,
PSME3IP1, PURG, PWWP3A, RAB41, RFTN2, RFX4, RUFY3, SCHIP1, SCRG1, SERP2, SH2B1, SMIM11, SMIM11B, TRIM9, TSC22D4, UBE2D4, UCK1, VXN, YAF2, ZBED11, ZFP2, ZMAT1, ZNF177, ZNF559-ZNF177, ZNF862

Gene list: TMEM161B-AS1
